post-spliceosomal complex
Macaca mulatta, Gene Ontology annotations

A spliceosomal complex that is formed following the second splicing event and contains the spliced product, the excised intron, and three snRNPs, including U5.

Identifier: GO:0071020
Parent terms: is a spliceosomal complex
Aspect: cellular component
Evidence codes: IBA biological aspect of ancestor; IEA electronic annotation

Genes annotated directly (1):
- ISY1 (ISY1 spliceosome associated protein): part of, IBA

Genes annotated directly: part of, IEA (32):
BCAS2, PPIL1, SNRNP200, PRPF19, SYF2, SNRPD1, AQR, SNRNP40, BUD31, EFTUD2, DHX8, CASC3, SNRPD2, XAB2, RBM22, SRRM2, CWC22, SNW1, SLU7, SNRPB, PLRG1, RBM8A, CDC5L, SNRPA1, SNRPG,
PPIE, PRPF8, EIF4A3, CRNKL1, CDC40, SNRPB2, CWC15
